# SNAPC5 (small nuclear RNA activating complex polypeptide 5)

Organism: Homo sapiens
Source: ChEA3 tissue library, fibroblast
Content: genes co-expressed with the factor in samples of this tissue

Co-expressed genes (300):
NDST4, GPX6, HBD, MRPS5, RNF7, ZNF580, NUCLEOLINP1, ERVMER34-1, BNIP3P1, PIWIL2, ANKRD23, TMED5, KLHL32, CD160, MAGEB3, CD28, SEMA5A, RP11-627K11.1, CTD-2014N11.1, SCAMP1, SSX7, RPL9P28, CATIP, SLC4A1APP1, LRRC43,
FAM216B, TMEM126B, DNAJC27, RP11-257K9.8, ZNF774, RGR, GVINP1, RPL35P5, FRMD4B, ZRSR2, ZNHIT3, RPL10P3, PCGF1, RP11-44F14.1, TF, MTND1P10, TUSC3, AC093698.1, GSDMC, MPIG6B, HNRNPA1P3, RNF222, RIC3, GLRA3, METTL15,
ESYT3, NDUFS6, ZNF530, TLCD5, BRCC3, ACSM3, RP11-244F12.1, CTD-2290C23.2, DND1, AC012454.4, TIMM21, HSPE1P27, EIF5P1, TTPA, PCYOX1, ACSL6, FAM27D1, KRABD5, MTCO1P2, RP11-266L9.1, ETFA, GPR141, DNAH2, BCRP2, GSDMB,
TMEM258, CIAO2A, RPUSD2, EMC2, DELEC1, RPL7AP10, PRR13, IL10, TXNRD2, DYNC2LI1, TRAPPC4, MED31, NEK2, PRKAR2B, TMEM179B, SLC17A7, CFAP300, AC004129.9, NDUFV1, ODR4, SKAP2, B3GNT6, CDIN1, BCAS3, ABHD14A,
PIGP, SNU13, PKD2L2, LDHBP1, UBE2L5, PTN, PABPC1P11, CFAP418, TSLIG2, KCNH6, UGT1A7, SV2C, PLIN5, OR7E43P, TOR1A, BEX3, RHOH, PIAS1, NHP2, TCERG1L, RP5-1068B5.1, ISCA2, OR7E39P, RPS24P8, GGPS1,
PSMC6, NDUFB8, DAPL1, SLC9B1, HOATZ, RP11-475C16.1, CXCR2, PTGR1, KLHL42, NDUFA3, MCUR1, LRG1, GOLIM4, NECTIN4, RP5-1198O20.5, PFKFB1, CNPY2, DHRS7, PSMA7, C15orf61, HSPBAP1, TMEM220, SLC1A6, SCN3B, ZNF665,
SRP14, PPP5D1P, MRPL42P6, RPS25, MLXIPL, FUT1, SKP1P1, UQCRQ, RP11-346D6.4, DRC8, DIABLO, AAMDC, EPHA10, ORMDL1, SLFN14, DMKN, GPR132, RPL24P2, AC007563.4, IAH1, COX16, DNASE1L3, SULT2B1, RBX1, VPS29,
ATP5MG, NDUFB5, MT-CYB, METTL17, EMC4, IFT22, SMIM26, RPL15P3, AGMAT, RPL34P23, RP3-393P12.1, SMAGP, P3H4, MIEN1, RABIF, CFAP92, VWC2, PARK7, ZBTB8B, PAIP2, NIPSNAP2, TBCCD1, SNRPF, EXPH5, MRPL47,
MRPL22, SOD1, CDKL5, SH3BGRL3, PRMT8, TRMT112, SNRPG, MRPL13, ZNG1B, TLR7, NPAP1, PSMA2, NDUFV2, CLDN22, CTB-50L17.14, TOMM5, RAB11A, AC019109.1, AC005363.9, MS4A7, SVIP, SLCO2B1, RP11-10D7.5, QTRT1, RPL31P2,
RP11-52B19.10, PPIL3, RP11-486A14.1, FCAR, ARMC10, RPS27P14, APTX, CTB-167G5.6, CAPNS2, RBM48, REXO2, NEMF, PCBD1, NAXE, TXNDC17, PET100, SLC4A1AP, PDCD7, PIGR, TSEN15, UBE2N, NDUFV2P1, ZNF713, MTND5P23, C1orf56,
SKP1, MRPL53, NDUFC1, TMCO1, ZNF706, PSMB1, GARIN2, AARSD1, NDUFB4, RP11-254G11.1, ELMO1, CYP4F11, PHLDA2, MGST3, RP11-33O4.2, RP5-1000K24.2, RP11-758N13.3, ZNF764, RNF181, MRPL33, MRPS28, FCRL2, TAF12, C1orf52, CRTAM,
CYP17A1, TMEM11, UQCR11, RP13-383K5.4, RP11-294O2.1, CLEC3A, VMAC, AMY2B, PHPT1, RPL35AP33, ZNF180, PSMB6, SMIM19, LRRC46, PTS, ATP6V0B, SERP1, VENTXP4, HTN3, TMBIM4, PHAX, SLC26A8, MTND4LP5, LSM8, NBDY
